Organism: Drosophila melanogaster
Source: FlyBase gene groups

Members (4):
EMRE, MCU, MICU1, MICU3

Gene group: Mitochondrial calcium uniporter complex (MCUNI)
Identifier: FBgg0000725
Parent terms: subgroup of Mitochondrial calcium uniporter complexes (MCU-CPXS)
